Organism: Pseudomonas aeruginosa PAO1
Source: Gene Ontology annotations
Aspect: molecular function
Evidence codes: IBA biological aspect of ancestor; IEA electronic annotation

Genes annotated directly (1):
- tpiA: enables, IEA; IBA

GO term: triose-phosphate isomerase activity
Catalysis of the reaction: D-glyceraldehyde 3-phosphate = dihydroxyacetone phosphate.
Identifier: GO:0004807
Parent terms: is a intramolecular oxidoreductase activity, interconverting aldoses and ketoses
